Disease: autosomal recessive dyskeratosis congenita 5
Species: Homo sapiens
Database: Rat Genome Database disease ontology annotations
Description: A dyskeratosis congenita that has material basis in an autosomal recessive mutation of the RTEL1 gene on chromosome 20q13.33.
Identifier: DOID:0070022
Synonyms: DKCB5
Parent terms: is a Autosomal Recessive Dyskeratosis Congenita
Evidence codes: IAGP association of genotype and phenotype

Genes annotated directly (2):
- TERT (telomerase reverse transcriptase): IAGP from ClinVar PMID:25741868
- RTEL1 (regulator of telomere elongation helicase 1): IAGP from OMIM; IAGP from ClinVar PMID:16199547; IAGP from ClinVar PMID:19461895; 2 more
